Brassica rapa subsp. pekinensis: curated Gene Ontology annotations
Source: UniProt-GOA
Evidence codes: EXP inferred from experiment; IDA direct assay; IEP expression pattern; ISS sequence or structural similarity

cellular response to auxin stimulus (biological process, GO:0071365)
- ARGOS (Protein AUXIN-REGULATED GENE INVOLVED IN ORGAN SIZE): involved in, IEP PMID:19789991

negative regulation of defense response to virus (biological process, GO:0050687)
- AO (L-ascorbate oxidase): involved in, IDA PMID:27255930

positive regulation of cell population proliferation (biological process, GO:0008284)
- ARGOS: involved in, IDA PMID:19789991

response to hydrogen peroxide (biological process, GO:0042542)
- AO: involved in, IEP PMID:27255930

response to jasmonic acid (biological process, GO:0009753)
- AO: involved in, IEP PMID:27255930

response to virus (biological process, GO:0009615)
- AO: involved in, IEP PMID:27255930

cytoplasm (cellular component, GO:0005737)
- JMT (Jasmonate O-methyltransferase): located in, EXP PMID:10809010
- ARGOS: located in, ISS

endoplasmic reticulum (cellular component, GO:0005783)
- ARGOS: located in, ISS

extracellular region (cellular component, GO:0005576)
- AO: located in, ISS

membrane (cellular component, GO:0016020)
- ARGOS: located in, ISS

nucleus (cellular component, GO:0005634)
- JMT: located in, EXP PMID:10809010
- ARGOS: located in, ISS

GTPase activity (molecular function, GO:0003924)
- ARF1 (ADP-ribosylation factor 1): enables, ISS

L-ascorbate oxidase activity (molecular function, GO:0008447)
- AO: enables, ISS

glutathione-disulfide reductase (NADPH) activity (molecular function, GO:0004362)
- GR1 (Glutathione reductase, cytosolic): enables, ISS

methionine adenosyltransferase activity (molecular function, GO:0004478)
- SAMS (S-adenosylmethionine synthase): enables, ISS

methyl jasmonate methylesterase activity (molecular function, GO:0030795)
- JMT: enables, ISS
